CSPP1
Homo sapiens, miEAA, miRTarBase mature

microRNAs (2):
- hsa-miR-454-3p
- hsa-miR-505-5p
